nifedipine
Homo sapiens, DSigDB

Evidence: text mining of abstracts

Genes named with it (104):
- CYGB (cytoglobin): PMID 23696038, 20228102, 21644845, 22875663, 21705300, 20587621
- PHETA1 (PH domain containing endocytic trafficking adaptor 1): PMID 22487181, 21749298, 21515432, 20154332, 24624273
- ABCB7 (ATP binding cassette subfamily B member 7): PMID 21858576, 21553301, 20470876, 21842452, 22017800, 24584268
- CCN2 (cellular communication network factor 2): PMID 23875251, 21071071, 20337887, 20337887, 20337887, 24969976
- ROCK1 (Rho associated coiled-coil containing protein kinase 1): PMID 23574983, 21239639, 23327708, 22113232, 24397803, 24397803
- KRT6B (keratin 6B): PMID 22215560, 21937113, 21549399, 19924679, 23537726
- ONECUT2 (one cut homeobox 2): PMID 23318710, 22135909, 22425810, 21205218, 21619449, 23829777
- DDR2 (discoidin domain receptor tyrosine kinase 2): PMID 24324860, 21651987, 23015950, 21810189, 23759562, 23272583
- CDKN2A (cyclin dependent kinase inhibitor 2A): PMID 23600384, 21624903, 22913569, 20980409, 20573967, 24530554
- ATP8A2 (ATPase phospholipid transporting 8A2): PMID 24018195, 21468448, 21118572, 24883242, 22815696, 24666564
- FN1 (fibronectin 1): PMID 24506318, 24589124, 23875251, 22326534, 20489142
- ATP1B1 (ATPase Na+/K+ transporting subunit beta 1): PMID 24387009, 21483779, 22809323, 23753415, 23869618, 24211335
- CASP3 (caspase 3): PMID 23406612, 22366184, 22677442, 23054080, 23249971, 21219881
- SCD (stearoyl-CoA desaturase): PMID 23145489, 22734601, 23048014, 22496295, 21234599, 20044515
- CSF2RA (colony stimulating factor 2 receptor subunit alpha): PMID 20599230, 21984543, 20447431, 19560332, 22800934, 24126710
- ROS1 (ROS proto-oncogene 1, receptor tyrosine kinase): PMID 24278460, 23426966, 22197715, 23459302, 21530285, 21798276
- MMP9 (matrix metallopeptidase 9): PMID 22326534, 22426698, 22189182, 20489142, 24413802
- TYR (tyrosinase): PMID 22885633, 20124432, 21527282, 23434798, 21497202, 21497202
- ATP2A3 (ATPase sarcoplasmic/endoplasmic reticulum Ca2+ transporting 3): PMID 19609614, 24024335, 24129906, 21984543, 24624273, 23774281
- BORA (BORA aurora kinase A activator): PMID 24474700, 23284773, 24959921, 23922829, 24489903, 24058618
- ASRGL1 (asparaginase and isoaspartyl peptidase 1): PMID 24447025, 20232705, 20683129, 23461776, 24811807
- HEBP1 (heme binding protein 1): PMID 23775684, 23775684, 21525764, 23722164, 22253071
- CYP2C8 (cytochrome P450 family 2 subfamily C member 8): PMID 21644845, 22875663, 20459297, 22416982, 23227093, 23227093
- SST (somatostatin): PMID 20944682, 24586393, 23894649, 24686736, 20113344, 20573967
- PLXNA3 (plexin A3): PMID 20155971, 21092470, 22574133, 22391236, 22022371, 24812936
- POMC (proopiomelanocortin): PMID 21865973, 24765567, 22231770, 22186415, 21757861
- MT-CO1 (mitochondrially encoded cytochrome c oxidase I): PMID 19796150, 24472672, 22326703, 20584072, 21347368, 24283627
- PPARG (peroxisome proliferator activated receptor gamma): PMID 20599709, 20460829, 20204738, 23313950, 20508203
- RHO (rhodopsin): PMID 20412795, 20573967, 22578132, 24335210, 24486793, 20466029
- CDT1 (chromatin licensing and DNA replication factor 1): PMID 24399740, 24399740, 20352154, 23227093, 23227093, 19876599
- CFB (complement factor B): PMID 24198929, 23816307, 23664260, 24918033, 23185875, 24769753
- BCL2L1 (BCL2 like 1): PMID 23249971, 21474118, 23880933, 23015779, 23973991
- EPHB2 (EPH receptor B2): PMID 23449490, 21540181, 21525764, 23499695, 24763432
- PNPLA3 (patatin like domain 3, 1-acylglycerol-3-phosphate O-acyltransferase): PMID 23049268, 20708379, 20460829, 24030923, 20847723
- CBX8 (chromobox 8): PMID 22276679, 21775154, 20420415, 21334794, 24852278
- CYCS (cytochrome c, somatic): PMID 22815696, 23249971, 21474118, 23880933, 23015779
- ACE (angiotensin I converting enzyme): PMID 21028997, 19927011, 19927011, 21266266, 23915333, 20668631
- BBS9 (Bardet-Biedl syndrome 9): PMID 23383491, 24161616, 23767350, 23447047, 25024905, 22685102
- AGT (angiotensinogen): PMID 21419319, 20688122, 24533163, 20329653, 23775684, 21874333
- WDTC1 (WD and tetratricopeptide repeats 1): PMID 22913569, 21718289, 23444389, 22941026, 23774281
- ICAM1 (intercellular adhesion molecule 1): PMID 21372496, 20599709, 23934574, 24882646, 24852121, 23356550
- DPYS (dihydropyrimidinase): PMID 22554770, 21274523, 20980133, 23674129, 23535137
- RNASEH2A (ribonuclease H2 subunit A): PMID 23875251, 20503247, 20503247, 21219881, 20447431, 20888327
- SLC7A1 (solute carrier family 7 member 1): PMID 22116768, 20041338, 20411710, 23174086, 22291796, 24164352
- PLA2G4A (phospholipase A2 group IVA): PMID 21770746, 22135909, 22425810, 21793323, 21793331, 21205218
- AKR1B1 (aldo-keto reductase family 1 member B): PMID 23838629, 20337887, 23869618, 22533969, 21439799, 22207084
- CFDP1 (chromatin remodeling protein CFDP1): PMID 24228863, 23392409, 21397295, 20506075, 21505950
- CPB1 (carboxypeptidase B1): PMID 22186415, 22186415, 24037882, 22331379, 20981032, 20981032
- P2RY2 (purinergic receptor P2Y2): PMID 21749490, 20051484, 23951072, 24285249, 21840961, 21840961
- INS (insulin): PMID 24077566, 21668594, 20969502, 22174617, 23272583, 19815053
- AURKB (aurora kinase B): PMID 23015447, 21113483, 22960580, 22074809, 23613483, 23832774
- TYRP1 (tyrosinase related protein 1): PMID 20426773, 22153127, 23034388, 23034388, 19940041, 22578132
- ACKR5 (atypical chemokine receptor 5): PMID 21215233, 22914555, 20438710, 20438710, 22356313, 23149861
- MPO (myeloperoxidase): PMID 22116768, 21527282, 23215694, 22044439, 24118067, 23356550
- SLC6A3 (solute carrier family 6 member 3): PMID 22923790, 20422045, 19892031, 20884335, 21753005
- MPP2 (MAGUK p55 scaffold protein 2): PMID 22174617, 23825481, 20798503, 20503247, 23530660
- HSPA4 (heat shock protein family A (Hsp70) member 4): PMID 23861754, 23213399, 24677278, 20821176, 22039532
- PGP (phosphoglycolate phosphatase): PMID 22931138, 22579810, 23347013, 22480511, 22845469, 21995587
- GCG (glucagon): PMID 24052783, 21224236, 21224236, 19808893, 24932607, 23813352
- HPCA (hippocalcin): PMID 24470632, 21054386, 24079970, 22781074, 20071512, 24513410
- ITS: PMID 22348941, 21858028, 20529072, 23578100, 21118572, 24657868
- HBB (hemoglobin subunit beta): PMID 23610627, 22279789, 21962619, 23272512, 24090569, 22641416
- PI3 (peptidase inhibitor 3): PMID 20331995, 24370010, 22377027, 24562393, 21963438
- TBXAS1 (thromboxane A synthase 1): PMID 24470632, 21901331, 22947173, 21054386, 23948776, 23856709
- PAH (phenylalanine hydroxylase): PMID 22215560, 19855915, 21549399, 24212232, 23832774
- PDE5A (phosphodiesterase 5A): PMID 20980409, 20980409, 22763627, 23903908, 24068049
- GGH (gamma-glutamyl hydrolase): PMID 20467861, 20850441, 22885559, 23329191, 24455243, 22641416
- IL6 (interleukin 6): PMID 23200246, 23207638, 22933321, 22933321, 20118567, 23356550
- ATP2B4 (ATPase plasma membrane Ca2+ transporting 4): PMID 22496295, 24024335, 23867752, 19939954, 20012436, 20039269
- ABCA1 (ATP binding cassette subfamily A member 1): PMID 23015447, 22521291, 21036122, 23683282, 23812592, 21943104
- EDN1 (endothelin 1): PMID 21357275, 20150004, 22521291, 22974823, 22974823, 23739180
- MINDY3 (MINDY lysine 48 deubiquitinase 3): PMID 23565725, 20089320, 20176489, 21811417, 23199478, 23026085
- ZMPSTE24 (zinc metallopeptidase STE24): PMID 20002677, 22947173, 22353878, 19878664, 20720182, 24513517
- IKZF1 (IKAROS family zinc finger 1): PMID 24790017, 24210386, 22198172, 24276256, 24798465, 21590705
- ORAI1 (ORAI calcium release-activated calcium modulator 1): PMID 23664335, 23034388, 20739625, 24129906, 23951072, 19744946
- ADCY8 (adenylate cyclase 8): PMID 22407229, 24140436, 24505607, 23327802, 23675369, 24185041
- ISYNA1 (inositol-3-phosphate synthase 1): PMID 20410624, 24477285, 21063240, 20575395, 23934574, 22672798
- MAPK3 (mitogen-activated protein kinase 3): PMID 20346918, 20937253, 23875251, 21923556, 21943104, 22970272
- BCL2 (BCL2 apoptosis regulator): PMID 22194880, 21283671, 23249971, 21474118, 23880933, 21068071
- CYP2B6 (cytochrome P450 family 2 subfamily B member 6): PMID 22873809, 21471209, 20587621, 22180859, 20707407, 21105702
- ASIC1 (acid sensing ion channel subunit 1): PMID 22094702, 22094702, 24507937, 20678793, 20969730
- PPT1 (palmitoyl-protein thioesterase 1): PMID 22363243, 23941257, 21812529, 21149541, 22406418, 21139351
- KRIT1 (KRIT1 ankyrin repeat containing): PMID 21651987, 23284743, 20670642, 20668900, 21266185, 23210440
- VTRNA1-1 (vault RNA 1-1): PMID 21656151, 23707350, 22578132, 23597507, 21646743, 20717636
- F9 (coagulation factor IX): PMID 21908217, 21280576, 21963438, 21515432, 21810651
- LDHA (lactate dehydrogenase A): PMID 23555398, 21553301, 19755143, 22677442, 24480475, 23686194
- PRDX2 (peroxiredoxin 2): PMID 22057970, 23140521, 23140521, 19755143, 23806689, 22931138
- SLC52A2 (solute carrier family 52 member 2): PMID 24143264, 21835627, 24871460, 22648626, 20504912, 22466549
- NONO (non-POU domain containing octamer binding): PMID 21676381, 22884351, 21147839, 24068427, 24185041, 23774281
- HLP (hyperkeratosis lenticularis perstans): PMID 24060671, 22875663, 24871460, 21925256, 21925256, 20587621
- ALB (albumin): PMID 21077346, 21796123, 24171055, 22914555, 21797795, 21988410
- CACNA1S (calcium voltage-gated channel subunit alpha1 S): PMID 22199246, 21267689, 20795474, 21493732, 23006480, 24212125
- SLC25A20 (solute carrier family 25 member 20): PMID 23889801, 23408964, 21116930, 20169575, 23555398, 23903976
- PRRT2 (proline rich transmembrane protein 2): PMID 24352333, 22589403, 23449490, 24730061, 23261315, 23399767
- OPTN (optineurin): PMID 24780747, 23483956, 21535294, 22411011, 23356550, 23774942
- HSPD1 (heat shock protein family D (Hsp60) member 1): PMID 22201581, 22552233, 24999860, 23849824, 23880933
- CAV3 (caveolin 3): PMID 21054386, 23321639, 20071512, 24513410, 22940132, 23270282
- HK1 (hexokinase 1): PMID 21486782, 25082577, 21224236, 22198052, 20720182, 20720182
- POLD4 (DNA polymerase delta 4, accessory subunit): PMID 23683282, 20503247, 21525764, 21488184, 24413802
- DECR1 (2,4-dienoyl-CoA reductase 1): PMID 20856857, 21810651, 21798276, 22253048, 22555370, 20531463
- TNF (tumor necrosis factor): PMID 21458279, 24927546, 23072833, 23759562, 23934574, 23583884
- STIM1 (stromal interaction molecule 1): PMID 23664335, 23034388, 20739625, 20739625, 21565997, 23951072
- CBL (Cbl proto-oncogene): PMID 20708379, 24730061, 21507644, 23313950, 24126710, 24126710
- RYR1 (ryanodine receptor 1): PMID 23006480, 21063240, 20105233, 21536131, 23022333, 24586364
